# T (brachyury, T-box transcription factor T)

Organism: Mus musculus
Source: RegNetwork

Targets (653):
Spata32, mmu-miR-193a-3p, mmu-miR-802-5p, mmu-miR-672-5p, Rpl32, Dbpht2, Tmem178, Hoxc10, Wnk1, 1700037C18Rik, mmu-miR-652-5p, Znrf1, Tmem9, Slc15a5, Nrg4, mmu-miR-667-3p, mmu-miR-351-3p, mmu-miR-15a-5p, mmu-miR-103-1-5p, Aup1, Dnai1, Fam114a2, Tnnt2, Gm15471, Commd4,
mmu-miR-15a-3p, Plpp6, Ank3, Mir1928, Mtss1, Mir6336, Cacfd1, Or2ag1, mmu-let-7f-1-3p, mmu-miR-5129-5p, Mlip, Snora7a, Mir105, mmu-miR-1965, Klf9, H2ax, Mylpf, mmu-miR-106b-5p, mmu-miR-297b-3p, Psmb11, Nwd2, Abcf1, Cul9, Il11ra1, Moxd2,
mmu-miR-1a-3p, mmu-miR-206-5p, Gspt2, Csn3, Rock2, Nrgn, mmu-miR-3081-3p, Shisa7, mmu-miR-299b-3p, mmu-miR-501-5p, Mir3970, Dnajb5, Septin5, 0610040F04Rik, Psmc5, mmu-miR-297a-5p, mmu-miR-16-5p, Zeb2os, Upk2, mmu-miR-344d-2-5p, Icam1, mmu-miR-465c-3p, Arhgap28, Ccdc120, Mir1306,
Stt3a, Mir599, mmu-miR-30d-3p, Abtb1, 2610027K06Rik, Pcsk2os2, Crebrf, Fgf13, mmu-miR-1839-5p, Scg3, Apoe, mmu-miR-486-3p, Gpr101, mmu-miR-1935, mmu-miR-3057-5p, Rhobtb2, Txndc17, mmu-let-7f-5p, Ikzf4, Pcdhga5, Pet117, mmu-miR-465b-3p, mmu-miR-3062-5p, Sfpq, mmu-miR-6537-5p,
Asb5, Ccdc178, mmu-miR-217-5p, Grip1os2, BC048943, Mir1960, Bcl6b, Lpp, Scx, Or5h18, Whr1, Cpne4, Uqcc2, Mir5118, Mir343, Pign, Gnptg, Olfr13, Isg20l2, mmu-miR-1966-5p, mmu-miR-1306-3p, Six6, mmu-miR-3097-5p, Zfp652, Mknk2,
mmu-miR-376b-3p, Nek8, mmu-miR-216a-3p, Ca11, Alg9, Wsb1, mmu-miR-3075-3p, mmu-miR-875-5p, Lgr6, mmu-miR-3081-5p, Dus3l, Prss23, Zc3h12d, Atp5mf, Vkorc1, Mir713, mmu-miR-106b-3p, G630025P09Rik, mmu-miR-411-5p, Trmt112, mmu-miR-802-3p, Cnpy2, Gm19897, mmu-miR-322-3p, L2hgdh,
Myl7, mmu-miR-25-5p, mmu-miR-134-5p, mmu-miR-133b-3p, Bcap31, mmu-miR-669o-3p, Srsf1, Mir5110, mmu-miR-376b-5p, Mir6408, mmu-miR-465b-5p, Tyw2, Med12l, mmu-miR-5615-3p, mmu-miR-503-3p, Or52b3, Cntd1, Pcdha6, Rps25, Cgn, mmu-miR-210-5p, Tnk2os, mmu-miR-500-3p, Cope, Nectin4,
Crtac1, Gad1os, Mir500, Ldb2, Snora19, Tmed2, Rnf141, Vcam1, Celf3, mmu-miR-411-3p, Or6n2, mmu-miR-103-3p, mmu-miR-346-3p, mmu-miR-6540-5p, Mir1902, Vmn2r29, mmu-miR-30d-5p, Mir5133, mmu-let-7a-5p, Zfp382, mmu-miR-93-5p, Fer1l5, mmu-miR-6540-3p, mmu-miR-654-5p, mmu-miR-5129-3p,
mmu-miR-383-5p, Hes7, mmu-miR-218-5p, mmu-miR-217-3p, mmu-miR-212-3p, Acss2os, mmu-miR-466i-5p, Zic3, Mir1906-1, Sbsn, mmu-miR-669m-5p, mmu-miR-652-3p, 4833428L15Rik, mmu-miR-3108-5p, Pantr1, Nr5a2, Olfr43, Or13j1, mmu-miR-338-3p, Igip, Rsph9, Kat7, mmu-miR-5627-3p, mmu-miR-324-3p, mmu-miR-25-3p,
mmu-miR-31-3p, Dcaf5, Dgcr8, Kctd16, Cpne6, Six1, mmu-miR-3097-3p, mmu-miR-544-3p, Nptx2, Vezt, mmu-miR-3102-3p.2-3p, mmu-miR-5626-3p, Mir682, mmu-miR-379-5p, 1500012K07Rik, Cdc25c, Kank4, mmu-miR-501-3p, mmu-miR-486-5p, Abcg5, Matr3, mmu-miR-362-3p, Igsf1, Runx1t1, Tssk2,
C1ql3, mmu-miR-708-5p, Psme2, mmu-miR-206-3p, mmu-miR-680, mmu-miR-744-5p, Fmo3, Ercc6l, LOC629393, Cadm2, Smg8, Dcaf11, Hoxb3, Cdkal1, Kmt2b, Mfsd11, Mir106b, Matcap1, Acd, Gm13544, Tchh, Banf1, Ndrg3, Tiam1, Or10ac1,
mmu-miR-142-5p, Ears2, Ccr6, mmu-miR-672-3p, mmu-miR-344d-3-5p, Pals2, mmu-miR-380-3p, Sun3, Mir3473a, mmu-miR-708-3p, Myoz2, mmu-miR-503-5p, Sybu, mmu-miR-466h-3p, Or4c58, mmu-miR-5621-5p, Mir1904, Mir705, Wbp1, Zkscan14, Mir1196, Zbtb8a, Serpina9, mmu-miR-376c-3p, Gpc2,
Metap2, Pax9, Mir362, Myh15, mmu-miR-6537-3p, Samd14, Gm5148, Rce1, Faf1, Mid2, Snord66, Fbxo44, mmu-miR-669m-3p, Sass6, mmu-miR-299a-5p, mmu-miR-15b-3p, mmu-miR-466l-3p, mmu-miR-466i-3p, Mir697, mmu-miR-466g, Mir6244, H4c9, Cacnb4, mmu-miR-300-3p, Dagla,
Lypd6b, Mir6370, mmu-miR-362-5p, Mir466g, mmu-miR-1247-5p, Hoxa4, Id2, Arap1, Ankrd13b, Shank2, Srrm3, mmu-let-7c-5p, Nfia, Mir1905, mmu-miR-132-5p, Zfp821, Mir1899, Mir324, Rictor, mmu-miR-379-3p, mmu-miR-16-2-3p, Plekhh3, Lrrc7, Bag3, L3hypdh,
mmu-miR-134-3p, Ypel4, mmu-miR-1966-3p, Dll1, mmu-miR-466h-5p, mmu-miR-216a-5p, mmu-miR-875-3p, Mfap3l, Gm2109, Asxl3, mmu-let-7b-3p, Wdr73, mmu-miR-3084-5p, Zfp513, mmu-miR-93-3p, mmu-miR-3102-5p.2-5p, Nmur2, mmu-miR-466l-5p, C4b, Taar8b, Mir6378, Bdh1, mmu-miR-3073b-5p, Tmem200c, Tmem87b,
Krtap3-2, mmu-miR-132-3p, Tstd3, Chst15, Rnf39, Itgb1bp2, Or11i1, Mir6237, Or52k2, Mitf, Gmppb, Zkscan5, Mir1892, Ccl25, Dph1, Dab2ip, mmu-miR-140-5p, Efna1, Mien1, Odz3, mmu-let-7d-3p, Slc6a20a, Scn5a, Snx1, mmu-miR-466d-5p,
Trem1, mmu-miR-669o-5p, Mir5113, mmu-miR-346-5p, Mir100hg, Dlx6, mmu-miR-547-5p, Bcl6, Psmd6, Or51b6, Calcrl, Morc2a, Mttp, Mir93, Pcbp4, mmu-miR-16-1-3p, mmu-miR-466n-5p, mmu-miR-465c-5p, Sox5os3, mmu-miR-7a-2-3p, Tmem65, Majin, Mir695, Slc35b2, Ephb1,
Jchain, Gria3, mmu-miR-1186b, mmu-miR-1947-5p, 1810019D21Rik, mmu-miR-466d-3p, Ctxn2, Mir501, Elf5, Igsf8, Nfkbia, Zfp831, Mir6541, Mir767, Slc35a1, Krt77, Mapk6, 4930573O16Rik, Mir5124a, Mir5114, mmu-miR-744-3p, mmu-miR-196a-1-3p, Cdh3, Or11a4, Ankmy2,
Pwwp3b, Actrt2, Mir6388, Crct1, Xpot, Cd80, Snora65, Ndufa9, Krtap3-1, Tmem258, mmu-miR-465a-5p, Zfp536, Otop3, Maml3, Mir1942, mmu-miR-146b-3p, Kcnh7, mmu-miR-667-5p, Mir25, mmu-miR-3471, mmu-miR-193a-5p, Ttc16, Cdh6, 9130401M01Rik, Foxp2,
Sox6, Mir6342, Lrrn2, mmu-miR-212-5p, mmu-miR-322-5p, Lrp1b, mmu-miR-325-5p, mmu-miR-324-5p, Snrpa, Cirsr, Mir6398, mmu-miR-297b-5p, mmu-miR-3062-3p, mmu-miR-133b-5p, Mir1949, mmu-miR-3108-3p, mmu-miR-5621-3p, Anks6, 6430584L05Rik, Ppp1r15a, Fbxo21, Lima1, Hdac9, Npas3, Tmem150b,
Gm10432, Or52p2, Mir1898, mmu-miR-5627-5p, mmu-miR-297a-3p, mmu-miR-5626-5p, Pdpn, Mir568, Mir3473e, Mex3b, Eda2r, Mir704, Oit3, mmu-miR-376a-3p, mmu-miR-7a-5p, mmu-miR-3073b-3p, Atr, mmu-miR-5615-5p, Lrrc71, Sac3d1, Tuba1a, 4933416M06Rik, Kpnb1, Zfp644, Stat5b,
Dlc1, mmu-miR-146b-5p, Or5j1, Bmpr1b, Aknad1, Trabd2b, Sccpdh, Mir708, Hoxa1, mmu-miR-3058-5p, mmu-miR-338-5p, Mir5101, Mir6393, 1700120C14Rik, mmu-miR-325-3p, Itprid1, Hoxa6, mmu-miR-380-5p, Nfib, 1300002E11Rik, mmu-miR-3102-5p, Prune2, Actrt1, Hoxaas3, C8g,
4930583K01Rik, Gse1, mmu-miR-465a-3p, Mir684-1, Kcnn3, Wnt3a, Gpr34, mmu-miR-3057-3p, mmu-miR-3058-3p, mmu-miR-382-3p, mmu-miR-1947-3p, mmu-miR-1a-2-5p, mmu-miR-544-5p, Kat14, Gp2, Kcnb1, Gm4827, mmu-miR-210-3p, mmu-miR-466n-3p, mmu-miR-382-5p, mmu-let-7b-5p, Strn4, Tcf7l2, Mir466k, mmu-let-7a-1-3p,
mmu-miR-376a-5p, Mir6353, Mir6368, mmu-miR-351-5p, Taf11, Tasl, mmu-miR-218-2-3p, Mir717, Thpo, Ranbp6, Mir6395, Nup85, Chrm2, Mir5100, Rasal1, Pfdn4, Mir103-1, mmu-let-7d-5p, mmu-miR-344d-1-5p, mmu-let-7c-2-3p, mmu-miR-376c-5p, mmu-miR-31-5p, Umodl1, Gjb1, Sez6l2,
mmu-miR-142-3p, Mir5126, mmu-miR-3084-3p, Ntng1, Mir5104, Epcip, Kifbp, mmu-miR-344d-3p, Mgst1, mmu-miR-3102-3p, Vamp3, Mepe, mmu-miR-300-5p, Ppp1r9a, mmu-miR-140-3p, mmu-miR-500-5p, mmu-miR-1306-5p, Dlx2, Gcg, mmu-miR-3075-5p, Hk2, mmu-miR-299b-5p, Anxa4, Zbtb32, Qrich1,
Mir5129, Tbc1d1, Phactr2, mmu-miR-196a-5p, mmu-miR-654-3p, mmu-miR-15b-5p, Gpr151, Hoxb13, mmu-miR-877-5p, Sod3, Stat3, Bdnf, mmu-miR-299a-3p, Ccr9, mmu-miR-146a-3p, mmu-miR-146a-5p, mmu-miR-1839-3p, Dlg1, Mir6385, Mir6538, mmu-miR-383-3p, mmu-miR-877-3p, Mir6382, Bcl11a, Rnf220,
mmu-miR-547-3p, mmu-miR-1247-3p, Klrc1
